Organism: Homo sapiens
Source: Enrichr library DisGeNET
Set type: genes associated with a disease
Resource: https://www.disgenet.org

Genes (570):
AANAT, ACAN, ACKR3, ACTC1, ADA, ADNP, ADORA2A, ADRA1A, ADRA2B, AFF2, AGRP, AHI1, ALDH1A3, AMT, ANK3, ANKRD11, AP1S2, APBA2, APC, AR, ARHGAP24, ARHGEF15, ARID1B, ARNT2, ARSD,
ARTN, ARX, AS3MT, ASMT, ASTN2, ATAT1, ATP10A, ATP2B2, AVP, AVPR1A, B3GLCT, BAG1, BAIAP2, BDNF, BDNF-AS, BORCS7-ASMT, BRS3, BTN2A1, BTN2A2, BTN3A1, C2, C2-AS1, CACNA1A, CACNA1C, CACNA1D,
CACNA1G, CACNA1H, CACNA1I, CACNB2, CADM1, CADPS2, CAMK4, CAMTA1, CAPRIN1, CARMIL1, CARS1, CASK, CASP1, CBLN2, CC2D2A, CCL2, CCL7, CD38, CDH10, CDH11, CDH13, CDH2, CDH8, CDKL5, CELF4,
CEP290, CEP41, CHD2, CHD7, CHD8, CHDH, CHRNA3, CHRNA5, CHRNA7, CIC, CIRBP, CLCN3, CLEC7A, CLN8, CMIP, CNNM2, CNOT1, CNTN4, CNTN5, CNTN6, CNTNAP2, CNTNAP5, COA8, COL4A1, COMP,
CSF2, CSMD1, CTNND2, CTTNBP2, CUEDC2, CUX1, CX3CR1, CXCR6, CYFIP1, CYP1B1, CYP2C19, CYP2D6, CYP2D7, DDIT3, DDR1, DEL11P13, DGCR6, DHCR24, DHCR7, DIO2, DIO3, DIP2A, DIPK2A, DIPK2B, DLG4,
DLX1, DLX2, DNASE1, DNASE1L3, DNM1, DNMT3A, DNMT3B, DPP10, DPP4, DPP6, DPYD, DRD1, DRD2, DRD3, DRD4, DRD5, DYRK1A, EDNRA, EGF, EHMT1, EHMT2, EIF4E, ELP4, EN2, EP300-AS1,
ERBB4, ERVW-1, ETF1, F2, FAAH, FABP3, FABP5, FABP7, FAN1, FAP, FBXO31, FEZF2, FGFR1, FHIT, FKBP5, FMR1, FOXC1, FOXE3, FOXF1, FOXG1, FOXN1, FOXP1, FOXP2, FRA7A, FURIN,
GABRA5, GABRB3, GABRG1, GAD1, GALNT10, GAN, GDI1, GFAP, GIGYF2, GLO1, GLUL, GNB1L, GPHN, GPR155, GPR37, GPR42, GPR50, GRIK4, GRIN2A, GRIN2B, GRM3, GRM5, GRM7, GRM8, GRP,
GRPR, GSTP1, GTF2I, GUSBP2, GZMB, HAGH, HCAR3, HCG20, HCN1, HERC2, HEY1, HFE, HGF, HIVEP2, HLA-A, HLA-B, HLA-DMB, HLA-DQA2, HLA-DQB1, HLA-DRB1, HLA-DRB3, HLA-DRB5, HLA-DRB6, HMGN1, HNF1B,
HNRNPH2, HOXA1, HOXB1, HRAS, HSD17B6, HSPE1-MOB4, HTC2, HTR1B, HTR2A, HTR2C, HTR3C, ICA1, IFNG, IL18, IL1A, IL1B, IL1RAPL1, IL1RAPL2, IMMP2L, IMPACT, INS, IQGAP3, IRS2, ITGB3, ITIH3,
ITPR1, ITPR3, JAKMIP1, JARID2, JMJD1C, KCNJ10, KDM3B, KIAA0319, KIRREL3, KMT2C, KMT5B, KNG1, L1CAM, LAMC2, LAMC3, LIG4, LIN7B, LINC00240, LINC00243, LINC00907, LINC02551, LINC02571, LPAR2, LRFN2, LRP2,
LRRN3, LRRTM3, LTA, MACROD2, MAD1L1, MAGEL2, MAIP1, MAK16, MAOA, MAOB, MAP1LC3B, MAPK1, MAPK10, MARK1, MBD5, MCPH1, MCTP2, MDK, MECP2, MEF2A, MEF2C, MEF2C-AS1, MEIS2, MET, MIB1,
MIF, MIF-AS1, MIR137, MIR137HG, MIR34A, MIR34B, MIR486-1, MIR656, MKI67, MMP16, MOB4, MOG, MPDZ, MPHOSPH9, MRTFB, MSH5, MSH5-SAPCD1, MSX1, MTHFR, MTNR1A, MTNR1B, MTOR, MUC22, MYO16, NANOS1,
NBEA, NCOA6, NCS1, NDE1, NDUFS1, NDUFV1, NEMF, NEO1, NEXMIF, NFIB, NGEF, NGF, NGFR, NLGN1, NLGN3, NLGN4X, NLGN4Y-AS1, NOS1, NOS2, NOTCH1, NOTCH4, NR3C1, NR3C2, NRGN, NRXN1,
NRXN2, NRXN3, NT5C2, NTSR1, NUFIP2, NXPH1, ODAD4, OPRM1, OR5V1, OTUD6B, OTX1, OXT, OXTR, P4HB, PAFAH1B1, PAH, PALS2, PARK7, PAX6, PBX2, PCDH15, PCDH19, PCDH9, PDZK1, PEDS1,
PEDS1-UBE2V1, PEX7, PHB1, PHB2, PIEZO1, PIK3CA, PIK3CB, PIK3CD, PIK3CG, PITX2, PITX3, PLAUR, PLCB1, PLG, PNO1, POGZ, POMGNT1, PON1, POU3F2, PPL, PPM1D, PPP1R13B, PPP2R5D, PPRC1, PRICKLE1,
PRICKLE2, PRKCB, PRKG1, PRKN, PRL, PRLR, PRRC2A, PRRT2, PSD, PSORS1C1, PTBP1, PTCHD1, PTEN, PTGES3, PTLS, PTPRA, RAB11FIP5, RAB2A, RAB39B, RAI1, RANBP1, RBFA, RBFOX1, RBMS3, RELN,
RERE, RFC1, RFT1, RGS6, RIT2, ROM1, RORA, RPL10, RPP25, RPS23, RPS6KA6, RREB1, RTN4R, RYR2, SATB2, SCAND3, SCN1A, SCN2A, SEMA5A, SET, SETD1A, SETD2, SEZ6L, SEZ6L2, SFSWAP,
SH2B1, SHANK1, SHANK2, SHANK3, SIL1, SIN3A, SLC12A3, SLC16A2, SLC16A7, SLC19A1, SLC1A1, SLC25A12, SLC27A4, SLC2A14, SLC2A3, SLC35A3, SLC6A2, SLC6A3, SLC6A4, SLC6A8, SLC7A3, SMARCA2, SMARCA4, SMIM15-AS1, SNAP25,
SNAP91, SND1, SNRNP70, SNTG2, SNX14, SOD2, SOD3, SOSTDC1, SOX5, SOX9, SPAST, SRPK2, SRR, SRRM2, SRRM4, SSTR4, ST8SIA2, STAG1, STX18, STX1A, SUB1, SYN1, SYN2, SYNE1, SYNGAP1,
TAOK2, TBL1X, TBL1XR1, TBR1, TBX1, TCF20, TCF4, TENM4, TESC, TET1, TET3, THAS, TLL1, TMEM138, TMEM216, TMEM231, TMEM237, TMLHE, TMX2, TMX2-CTNND1, TNF, TNRC6B, TNXB, TOP1, TOP2B,
TPH1, TPH2, TRIM10, TRIM26, TRIM31, TRIM31-AS1, TRIM32, TRIO, TRIP12, TRPC6, TSBP1, TSC1, TSC2, TSHZ3, TSNARE1, TWF2, TWIST1, TXNRD1, UBE2V1, UBE3A, UCP3, UNC80, UPP2, UROD, USP7,
VPS13B, VRK2, VRK3, WFS1, WNT1, WNT2, WT1, XPO1, ZBTB20, ZKSCAN3, ZNF253, ZNF423, ZNF436, ZNF569, ZNF629, ZNF713, ZNF763, ZNF804A, ZSCAN9, ZSWIM6

Gene list: Autism Spectrum Disorders
